Organism: Homo sapiens
Source: miRecords validated targets

Validated targets (8):
- CCN1 (cellular communication network factor 1): PMID 16239240
- CDK6 (cyclin dependent kinase 6): PMID 16239240
- CEMIP2 (cell migration inducing hyaluronidase 2): PMID 16239240
- SLC7A6 (solute carrier family 7 member 6): PMID 16239240
- THBS1 (thrombospondin 1): PMID 16239240
- TUBA1A (tubulin alpha 1a): PMID 16239240
- VEZT (vezatin, adherens junctions transmembrane protein): PMID 16239240
- WDR82 (WD repeat domain 82): PMID 16239240

microRNA: hsa-miR-30a*
